Organism: Danio rerio
Source: Gene Ontology annotations
Aspect: biological process
Evidence codes: IBA biological aspect of ancestor; IMP mutant phenotype; ISS sequence or structural similarity

Genes annotated directly (5):
- irs1 (insulin receptor substrate 1): acts upstream of or within, IMP PMID:29390112
- cpeb1b (cytoplasmic polyadenylation element binding protein 1b): involved in, ISS
- ngb (neuroglobin): involved in, ISS
- sirt2 (sirtuin 2 (silent mating type information regulation 2, homolog) 2 (S. cerevisiae)): involved in, ISS
- tp53 (tumor protein p53): acts upstream of or within, IMP PMID:21792176

Genes annotated directly: involved in, IBA (6):
- egln1a (egl-9 family hypoxia inducible factor 1a)
- egln1b (egl-9 family hypoxia inducible factor 1b)
- egln3 (egl-9 family hypoxia inducible factor 3)
- epas1a (endothelial PAS domain protein 1a)
- fam162a (family with sequence similarity 162 member A)
- hif1al2 (hypoxia inducible factor 1 subunit alpha, like 2)

GO term: cellular response to hypoxia
Any process that results in a change in state or activity of a cell (in terms of movement, secretion, enzyme production, gene expression, etc.) as a result of a stimulus indicating lowered oxygen tension. Hypoxia, defined as a decline in O2 levels below normoxic levels of 20.8 - 20.95%, results in metabolic adaptation at both the cellular and organismal level.
Identifier: GO:0071456
Synonyms: cellular response to hypoxic stress; cellular response to lowered oxygen tension
Parent terms: is a response to hypoxia; is a cellular response to stress; is a cellular response to decreased oxygen levels
